Organism: Caenorhabditis elegans
Source: Alliance of Genome Resources curated wild-type expression

Genes expressed here (1):
- dig-1 (Mesocentin): (Nematoda Life Stage, in situ reporter) PMID:16887823

Structure: SM2R.apa
post-embryonic cell of pedigree SM2R.apa
Identifier: WBbt:0007329
Parent terms: is a post-embryonic cell
